positive regulation of hematopoietic progenitor cell differentiation
Danio rerio, Gene Ontology annotations

Any process that activates or increases the frequency, rate or extent of hematopoietic progenitor cell differentiation.

Identifier: GO:1901534
Synonyms: activation of haematopoietic progenitor cell differentiation; activation of haemopoietic progenitor cell differentiation; positive regulation of haematopoietic progenitor cell differentiation; positive regulation of haemopoietic progenitor cell differentiation; positive regulation of hemopoietic progenitor cell differentiation; up regulation of haematopoietic progenitor cell differentiation
Parent terms: is a positive regulation of cell differentiation; is a regulation of hematopoietic progenitor cell differentiation
Regulates: positively regulates hematopoietic progenitor cell differentiation
Child terms with annotated genes: positive regulation of hematopoietic stem cell differentiation (6); positive regulation of myeloid progenitor cell differentiation (1); positive regulation of lymphoid progenitor cell differentiation (1)
Aspect: biological process
Evidence codes: IMP mutant phenotype

Genes annotated directly (5):
- myd88 (MYD88 innate immune signal transduction adaptor): acts upstream of or within, IMP PMID:25540193
- tnfrsf1b (tumor necrosis factor receptor superfamily, member 1B): acts upstream of or within, IMP PMID:25540193
- tlr4bb (toll-like receptor 4b, duplicate b): acts upstream of or within, IMP PMID:25540193
- supt5h (SPT5 homolog, DSIF elongation factor subunit): acts upstream of or within, IMP PMID:27520065
- il1b (interleukin 1, beta): acts upstream of or within, IMP PMID:32810442

Further genes annotated to more specific terms (5):
- bloc1s2 (biogenesis of lysosomal organelles complex 1 subunit 2)
- ddx46 (DEAD-box helicase 46)
- jag1a (jagged canonical Notch ligand 1a)
- npas4l (neuronal PAS domain protein 4 like)
- nudt21 (nudix hydrolase 21)
